# CHEMBL3261926

Organism: Homo sapiens
Source: Probes & Drugs

Targets (4):
- CTSC (cathepsin C): inhibitor; covalent; biochemical pActivity 9.1; cellular pActivity 8.2
- KCNH2 (potassium voltage-gated channel subfamily H member 2): biochemical pActivity 4.58
- LTB4R (leukotriene B4 receptor): biochemical pActivity 5.7
- LTB4R2 (leukotriene B4 receptor 2): biochemical pActivity 5.7
